# leuprolide

Organism: Homo sapiens
Source: Harmonizome dataset Guide to Pharmacology Chemical Ligands of Receptors
Set type: ligand (chemical)
Association: receptor-ligand (chemical) associations by expert curation
Measurement: association by literature curation

An oligopeptide comprising pyroglutamyl, histidyl, tryptophyl, seryl, tyrosyl, D-leucyl, leucyl, arginyl, and N-ethylprolinamide residues joined in sequence. It is a synthetic nonapeptide analogue of gonadotropin-releasing hormone, and is used as a subcutaneous hydrogel implant (particularly as the acetate salt) for the treatment of prostate cancer and for the suppression of gonadal sex hormone production in children with central precocious puberty. (Chemical Entities of Biological Interest Ontology, CHEBI_6427)

Genes (1):
- GNRHR (gonadotropin releasing hormone receptor)

Link: http://www.guidetopharmacology.org/GRAC/LigandDisplayForward?ligandId=1175
